Disease: Increased antibody level in blood
Species: Homo sapiens
Database: DisGeNET, all sources
UMLS: C0151669
Class: Finding

Score 0.1 to 0.3 (27):
- ALB (albumin)
- CD3D (CD3 delta subunit of T-cell receptor complex)
- CD3E (CD3 epsilon subunit of T-cell receptor complex)
- CD247 (CD247 molecule)
- SCARB2 (scavenger receptor class B member 2)
- COL1A1 (collagen type I alpha 1 chain)
- ELANE (elastase, neutrophil expressed)
- GBA1 (glucosylceramidase beta 1)
- HLA-DRB1 (major histocompatibility complex, class II, DR beta 1)
- IL2RB (interleukin 2 receptor subunit beta)
- KRAS (KRas proto-oncogene, GTPase)
- KRT8 (keratin 8)
- KRT18 (keratin 18)
- NRAS (NRAS proto-oncogene, GTPase)
- PSMB4 (proteasome 20S subunit beta 4)
- PSMB8 (proteasome 20S subunit beta 8)
- PSMB9 (proteasome 20S subunit beta 9)
- SFTPC (surfactant protein C)
- TERT (telomerase reverse transcriptase)
- PSTPIP1 (proline-serine-threonine phosphatase interacting protein 1)
- SLC7A7 (solute carrier family 7 member 7)
- VPS45 (vacuolar protein sorting 45 homolog)
- SETX (senataxin)
- POMP (proteasome maturation protein)
- STING1 (stimulator of interferon response cGAMP interactor 1)
- MUC5B (mucin 5B, oligomeric mucus/gel-forming)
- SFTPA2 (surfactant protein A2)
